Gene list: ush1g
Organism: Homo sapiens
Source: Harmonizome dataset GeneRIF Biological Term Annotations
Set type: biological term
Association: gene-biological term associations from literature-supported statements describing functions of genes
Measurement: association by literature curation
Usher syndrome 1G (autosomal recessive). This gene encodes a protein that contains three ankyrin domains, a class I PDZ-binding motif and a sterile alpha motif. The encoded protein interacts with harmonin, which is associated with Usher syndrome type 1C. This protein plays a role in the development and maintenance of the auditory and visual systems and functions in the cohesion of hair bundles formed by inner ear sensory cells. Mutations in this gene are associated with Usher syndrome type 1G (USH1G). Alternative splicing results in multiple transcript variants. [provided by RefSeq, Sep 2013] (NCBI Entrez Gene Database, 124590)

Genes (3):
USH1G, USH1C, MYO7A
